Acute basophilic leukemia ORPHA:86849
Homo sapiens, Enrichr library Orphanet Augmented 2021

Set type: genes associated with a disease
Resource: http://www.orphadata.org/

Genes (102):
- HBG1 (hemoglobin subunit gamma 1)
- RASGRP4 (RAS guanyl releasing protein 4)
- C11orf21 (chromosome 11 open reading frame 21)
- GP9 (glycoprotein IX platelet)
- CD37 (CD37 molecule)
- FERMT3 (FERM domain containing kindlin 3)
- NCKAP1L (NCK associated protein 1 like)
- MYB (MYB proto-oncogene, transcription factor)
- HBG2 (hemoglobin subunit gamma 2)
- LGALS12 (galectin 12)
- GAPT (GRB2 binding adaptor protein, transmembrane)
- DEF6 (DEF6 guanine nucleotide exchange factor)
- GYPA (glycophorin A (MNS blood group))
- PIK3CG (phosphatidylinositol-4,5-bisphosphate 3-kinase catalytic subunit gamma)
- STAP1 (signal transducing adaptor family member 1)
- GRAP2 (GRB2 related adaptor protein 2)
- MYO1G (myosin IG)
- SPNS3 (SPNS lysolipid transporter 3, sphingosine-1-phosphate (putative))
- HEMGN (hemogen)
- P2RX1 (purinergic receptor P2X 1)
- EPB42 (erythrocyte membrane protein band 4.2)
- MCEMP1 (mast cell expressed membrane protein 1)
- LYL1 (LYL1 basic helix-loop-helix family member)
- MAP4K1 (mitogen-activated protein kinase kinase kinase kinase 1)
- APOBR (apolipoprotein B receptor)
- HBD (hemoglobin subunit delta)
- PTPN7 (protein tyrosine phosphatase non-receptor type 7)
- PIM2 (Pim-2 proto-oncogene, serine/threonine kinase)
- DOCK8 (dedicator of cytokinesis 8)
- WAS (WASP actin nucleation promoting factor)
- PRSS57 (serine protease 57)
- IL2RG (interleukin 2 receptor subunit gamma)
- HBBP1 (hemoglobin subunit beta pseudogene 1)
- CD244 (CD244 molecule)
- P2RY8 (P2Y receptor family member 8)
- NFE2 (nuclear factor, erythroid 2)
- HDC (histidine decarboxylase)
- PTPN6 (protein tyrosine phosphatase non-receptor type 6)
- ADGRG3 (adhesion G protein-coupled receptor G3)
- HBM (hemoglobin subunit mu)
- C3orf86P (chromosome 3 open reading frame 86, pseudogene)
- VAV1 (vav guanine nucleotide exchange factor 1)
- GYPB (glycophorin B (MNS blood group))
- CXorf65 (chromosome X open reading frame 65)
- TREML2 (triggering receptor expressed on myeloid cells like 2)
- SPTA1 (spectrin alpha, erythrocytic 1)
- IL18RAP (interleukin 18 receptor accessory protein)
- RHOH (ras homolog family member H)
- ICAM3 (intercellular adhesion molecule 3)
- AHSP (alpha hemoglobin stabilizing protein)
- NCF4 (neutrophil cytosolic factor 4)
- TMC8 (transmembrane channel like 8)
- GMFG (glia maturation factor gamma)
- FAM117A (family with sequence similarity 117 member A)
- CLC (Charcot-Leyden crystal galectin)
- FGD3 (FYVE, RhoGEF and PH domain containing 3)
- BIN2 (bridging integrator 2)
- MS4A3 (membrane spanning 4-domains A3)
- UBASH3A (ubiquitin associated and SH3 domain containing A)
- ARHGAP30 (Rho GTPase activating protein 30)
- FAM30C (family with sequence similarity 30 member C)
- PROK2 (prokineticin 2)
- CR1L (complement C3b/C4b receptor 1 like)
- PADI4 (peptidyl arginine deiminase 4)
- ARHGAP9 (Rho GTPase activating protein 9)
- CORO1A (coronin 1A)
- DOK2 (docking protein 2)
- IKZF1 (IKAROS family zinc finger 1)
- RAB44 (RAB44, member RAS oncogene family)
- ACAP1 (ArfGAP with coiled-coil, ankyrin repeat and PH domains 1)
- CEBPE (CCAAT enhancer binding protein epsilon)
- IRAG2 (inositol 1,4,5-triphosphate receptor associated 2)
- IL9R (interleukin 9 receptor)
- KLF1 (KLF transcription factor 1)
- TRGC1 (T cell receptor gamma constant 1)
- SPN (sialophorin)
- ITGA2B (integrin subunit alpha 2b)
- SLC4A1 (solute carrier family 4 member 1 (Diego blood group))
- CA1 (carbonic anhydrase 1)
- MZB1 (marginal zone B and B1 cell specific protein)
- ATP2A3 (ATPase sarcoplasmic/endoplasmic reticulum Ca2+ transporting 3)
- GPR174 (G protein-coupled receptor 174)
- C16orf54 (chromosome 16 open reading frame 54)
- RHAG (Rh associated glycoprotein)
- CD52 (CD52 molecule)
- RGS18 (regulator of G protein signaling 18)
- MPO (myeloperoxidase)
- SYK (spleen associated tyrosine kinase)
- NKG7 (natural killer cell granule protein 7)
- TUBB1 (tubulin beta 1 class VI)
- ACRBP (acrosin binding protein)
- GFI1 (growth factor independent 1 transcriptional repressor)
- CST7 (cystatin F)
- BTK (Bruton tyrosine kinase)
- RNASE3 (ribonuclease A family member 3)
- HSH2D (hematopoietic SH2 domain containing)
- GATA1 (GATA binding protein 1)
- LY6G6F (lymphocyte antigen 6 family member G6F)
- ARL11 (ARF like GTPase 11)
- ALAS2 (5'-aminolevulinate synthase 2)
- GFI1B (growth factor independent 1B transcriptional repressor)
- SLFN14 (schlafen family member 14)
